Set: tpa
Species: Homo sapiens
Database: Harmonizome dataset Phosphosite Textmining Biological Term Annotations
Set type: biological term
Association: protein-biological term associations by occurrence of biological term in abstracts of publications describing phosphosite on protein
Measurement: association by text-mining

Genes (75):
- ADCY2 (adenylate cyclase 2)
- ADD1 (adducin 1)
- AGER (advanced glycosylation end-product specific receptor)
- AKT1 (AKT serine/threonine kinase 1)
- AQP2 (aquaporin 2)
- ATF2 (activating transcription factor 2)
- BAD (BCL2 associated agonist of cell death)
- CAMK2A (calcium/calmodulin dependent protein kinase II alpha)
- CASP9 (caspase 9)
- CCND1 (cyclin D1)
- CREM (cAMP responsive element modulator)
- DAB2 (DAB adaptor protein 2)
- DPYSL2 (dihydropyrimidinase like 2)
- DPYSL3 (dihydropyrimidinase like 3)
- DRD2 (dopamine receptor D2)
- EGFR (epidermal growth factor receptor)
- EIF4EBP1 (eukaryotic translation initiation factor 4E binding protein 1)
- ELK1 (ETS transcription factor ELK1)
- ESR1 (estrogen receptor 1)
- FSCN1 (fascin actin-bundling protein 1)
- GJA1 (gap junction protein alpha 1)
- GRIA2 (glutamate ionotropic receptor AMPA type subunit 2)
- GSK3A (glycogen synthase kinase 3 alpha)
- GSK3B (glycogen synthase kinase 3 beta)
- H3-3A (H3.3 histone A)
- H3-3B (H3.3 histone B)
- H3C1 (H3 clustered histone 1)
- HBEGF (heparin binding EGF like growth factor)
- HMGN1 (high mobility group nucleosome binding domain 1)
- HMGN2 (high mobility group nucleosomal binding domain 2)
- HNRNPD (heterogeneous nuclear ribonucleoprotein D)
- IKBKB (inhibitor of nuclear factor kappa B kinase subunit beta)
- IL2RA (interleukin 2 receptor subunit alpha)
- ILF3 (interleukin enhancer binding factor 3)
- INPPL1 (inositol polyphosphate phosphatase like 1)
- JUN (Jun proto-oncogene, AP-1 transcription factor subunit)
- LRP1 (LDL receptor related protein 1)
- MAP2K1 (mitogen-activated protein kinase kinase 1)
- MAP2K2 (mitogen-activated protein kinase kinase 2)
- MAPK1 (mitogen-activated protein kinase 1)
- MAPK3 (mitogen-activated protein kinase 3)
- MAPK8 (mitogen-activated protein kinase 8)
- MAPK9 (mitogen-activated protein kinase 9)
- MCL1 (MCL1 apoptosis regulator, BCL2 family member)
- MOK (MOK protein kinase)
- MYCL (MYCL proto-oncogene, bHLH transcription factor)
- MYL12B (myosin light chain 12B)
- NFE2L2 (NFE2 like bZIP transcription factor 2)
- NFKBIA (NFKB inhibitor alpha)
- NR4A1 (nuclear receptor subfamily 4 group A member 1)
- PEA15 (proliferation and apoptosis adaptor protein 15)
- PLA2G4A (phospholipase A2 group IVA)
- PLCB1 (phospholipase C beta 1)
- PPARG (peroxisome proliferator activated receptor gamma)
- PPP1R12A (protein phosphatase 1 regulatory subunit 12A)
- PRKCA (protein kinase C alpha)
- PTPN1 (protein tyrosine phosphatase non-receptor type 1)
- PTPN11 (protein tyrosine phosphatase non-receptor type 11)
- PTPN12 (protein tyrosine phosphatase non-receptor type 12)
- PTPRA (protein tyrosine phosphatase receptor type A)
- PXN (paxillin)
- RAF1 (Raf-1 proto-oncogene, serine/threonine kinase)
- RELA (RELA proto-oncogene, NF-kB subunit)
- RPS6KA1 (ribosomal protein S6 kinase A1)
- RPS6KA3 (ribosomal protein S6 kinase A3)
- RPS6KA5 (ribosomal protein S6 kinase A5)
- SHC1 (SHC adaptor protein 1)
- SLC6A12 (solute carrier family 6 member 12)
- SRC (SRC proto-oncogene, non-receptor tyrosine kinase)
- SRF (serum response factor)
- STAT1 (signal transducer and activator of transcription 1)
- THOC5 (THO complex subunit 5)
- TP53 (tumor protein p53)
- VDR (vitamin D receptor)
- VTN (vitronectin)
